Organism: Homo sapiens
Source: Harmonizome dataset Pathway Commons Protein-Protein Interactions
Set type: interacting protein
Association: protein-protein associations from low-throughput or high-throughput protein-protein interaction data
Measurement: association by data aggregation

Genes (170):
ABLIM1, AFDN, AGAP3, AKT1S1, AMPD2, ARAF, ARHGEF2, BAD, BAIAP2, BCAR1, BLTP3B, BRAF, C1QBP, CAMKK1, CBL, CCDC6, CDC25C, CDC42EP1, CDK16, CDK17, CDK18, CEP170, CEP170B, CEP250, CGN,
CLASP1, CLASP2, CRTC1, CRTC2, CRTC3, CSNK1A1, CUL3, CYFIP2, CYLD, DCAF7, DDX6, DENND1A, DENND4A, DENND4C, DMTN, DOCK11, EDC3, EIF4E2, EPB41L3, EXO1, FAM53C, FOXO3, GAPVD1, GARRE1, GIGYF1,
GIGYF2, GRIP1, HDAC4, HDAC5, HDAC7, HGS, HSPA8, IRS2, IRS4, KIAA0930, KIAA1671, KIF1B, KIF1C, KIF23, KIF5B, KLC1, KLC2, KLC3, KLC4, KSR1, LARP1, LIMA1, LMO7, LSR, LUZP1,
MAP2K1, MAP2K2, MAP3K2, MARK1, MARK2, MARK3, MAST2, MAST3, MTMR12, MTREX, NADK, NAV1, NCKAP1, NCKIPSD, NELFA, NELFB, NF1, OSBPL3, PAK4, PARD3, PARP8, PDZD11, PFKFB2, PHLDB2, PI4KB,
PIK3C2A, PKP2, PLEKHA5, PLEKHA7, PPFIA1, PPFIBP1, PPM1H, PPP2R5D, PRKCI, PTPN13, PTPN14, PUM1, R3HDM1, R3HDM2, RAB11FIP1, RAB11FIP2, RABEP1, RAF1, RALGPS2, RAPGEF6, RASAL2, RASSF8, REEP1, REEP4, RICTOR,
RTKN, SACK1B, SAMD4A, SAMD4B, SH3PXD2A, SH3RF1, SH3RF3, SHKBP1, SHROOM2, SHROOM3, SIPA1L3, SLC25A6, SORBS1, SORBS2, SRGAP2, STAM, STK3, TANC2, TBC1D1, TBC1D22A, TBC1D22B, TBC1D4, TBC1D5, TIAM1, TP53BP2,
TPD52L1, TRIM32, TRIP11, TSC1, TSC2, TTC28, UBC, USP54, USP8, VAMP8, VIPAS39, VPS33B, WNK1, YWHAB, YWHAE, YWHAG, YWHAH, YWHAQ, YWHAZ, ZCCHC8

Set: ZFP36L2
ZFP36 ring finger protein-like 2. This gene is a member of the TIS11 family of early response genes. Family members are induced by various agonists such as the phorbol ester TPA and the polypeptide mitogen EGF. The encoded protein contains a distinguishing putative zinc finger domain with a repeating cys-his motif. This putative nuclear transcription factor most likely functions in regulating the response to growth factors. [provided by RefSeq, Jul 2008] (NCBI Entrez Gene Database, 678)
Link: http://www.ncbi.nlm.nih.gov/gene/678
